Organism: Homo sapiens
Source: Harmonizome dataset HMDB Metabolites of Enzymes
Set type: metabolite
Association: protein-metabolite associations by manual literature curation
Measurement: association by literature curation

Genes (34):
APOA1, APOA4, APOA5, APOB, APOC3, APOE, CD36, CEL, CES1, CETP, CPT1A, CPT1B, CPT2, DGAT1, DGAT2, LIPA, LIPC, LIPE, LIPF, LIPG, LPL, MGLL, MOGAT1, MOGAT2, MOGAT3,
MTTP, P4HB, PLB1, PNLIP, PNLIPRP1, PNLIPRP2, PNPLA3, PNPLA4, SLC27A1

Gene set: TG(22:1(13Z)/18:3(9Z,12Z,15Z)/22:2(13Z,16Z))
Link: http://www.hmdb.ca/metabolites/HMDB51806
